Gene set: mitotic spindle midzone assembly
Species: Homo sapiens
Database: Harmonizome dataset GO Biological Process Annotations 2015
Description: The cell cycle process, occurring during anaphase, in which the aggregation, arrangement and bonding together of a set of components forms the spindle midzone. (Gene Ontology, GO_0051256)
Link: http://amigo.geneontology.org/amigo/term/GO:0051256
Set type: biological process

Genes (7):
- AURKB (aurora kinase B)
- AURKC (aurora kinase C)
- KIF23 (kinesin family member 23)
- KIF4A (kinesin family member 4A)
- KIF4B (kinesin family member 4B)
- MAP10 (microtubule associated protein 10)
- RACGAP1 (Rac GTPase activating protein 1)
